PD227943
Homo sapiens, Probes & Drugs

Targets (7):
- AMPC: biochemical pActivity 5.0
- CYP1A2 (cytochrome P450 family 1 subfamily A member 2): biochemical pActivity 6.2
- CYP2C19 (cytochrome P450 family 2 subfamily C member 19): biochemical pActivity 5.95
- CYP2C9 (cytochrome P450 family 2 subfamily C member 9): biochemical pActivity 5.25
- CYP2D6 (cytochrome P450 family 2 subfamily D member 6 (gene/pseudogene)): biochemical pActivity 5.0
- FTL (ferritin light chain): biochemical pActivity 4.6
- MAPT (microtubule associated protein tau): biochemical pActivity 4.85
